Organism: Homo sapiens
Source: ChEA3 tissue library, cervix
Content: genes co-expressed with the factor in samples of this tissue

Co-expressed genes (300):
ZNF767P AC024560.3 ASB14 HEMK2 LHX4 MBTD1 NKTR KHDC4 RBM12B PFN1P2 MIX23P3 NRBF2P5 PDE7A RP4-800G7.3 CTA-246H3.11 PURB TSEN2 ZNF749 AHSA2P NEU3 NUFIP2 POFUT3 SUGP2 MAT2A ZNF655
CCNT1 ANKRD61 ZNF37A RP11-767N6.2 CTD-2083E4.5 DPP8 FBXO43 MSI2 NME9 RP11-175P13.3 NR2C2 HNRNPH1 ZNF621 PAXBP1 NUDT13 UBE2G2 ZNF207 AL354822.1 PMS2P3 PTCD3 ARGFXP2 ARL17A FBXO9 PRDX3P2 RP11-325L12.5
ZYG11A ZGRF1 TEAD1 BOLA2P2 PTAR1 RBM26 SETD5 POLG2 CELF1 KATNAL2 CCT6A3P PDE4D ORC2 TRIM52 OTUD3 DENND11 RP11-241F15.10 DDX17 HNRNPU NBPF9 TCERG1 PATE4 SORBS2 UBN2 RP11-203I2.2
TRAF5 FNBP4 ZNF451 PSMG4 RP3-468K18.6 PAICSP1 SLF1 EPM2AIP1 CPSF6 SLC7A6 SOCS5P4 CCNYL2 SIAH3 ADAT2 RGPD8 ZBTB24 RP11-330C7.3 IPO9 SULT1C5P ZNF37BP CTC-463N11.1 RP11-252I14.2 UPF3A LUC7L3 EMSY
POTEB RP11-718B12.5 CEP152 AC073333.1 RP11-409K15.1 SMIM18 RGR NLK ZFC3H1 MPHOSPH9 AKR1B15 RP11-265B8.5 RPL7P57 ZNF445 GABRE SETD6 BNIP3P42 ZNF789 ZKSCAN8P1 DDX42 RPL32P3 TIGD1 SRSF11 UBE2FP3 SLC5A3
EFHC1 RP3-415N12.1 B3GAT1 WASH5P WDR11 ZNF587B FBXO22 RBM28 CDCA7 ANAPC5 RP11-603J24.7 RP11-568G11.4 PNISR TTC17 ZRANB2 RP11-536L3.4 RP11-241F15.3 CCDC144BP USP48 CREBZF KIAA0825 RP11-631M21.7 DMXL1 PURA TLL1
LETMD1 RP11-474D14.2 ZNF460 ELK4 NR2C1 PLEKHA8 ZNF623 STAG3L2 CCDC54 RP11-393I2.2 RP11-163E9.1 TEX56P RP4-814D15.1 BNIP3P25 USP45 RP11-247I13.6 LUC7L AC013470.8 ZBED5 VPS54 SETD2 RP11-166O4.4 PTCD2 FUBP1 PRPF38B
EYA4 PDE6C ATP5PDP4 MRRF RP11-390G14.1 ATAD5 AC010240.2 TSSK4 AF111168.1 MLLT10 RP11-144H23.2 CYB5R5 B4GALNT2 SLC16A6P1 HNRNPA1P49 ARGLU1 MRPS25 RP11-493E3.1 SFMBT1 MSANTD2 PRKAA2 ZNF587 XXBAC-B562F10.11 MKRN2OS RP11-325E14.5
ITPRIPL2 CTD-2012J19.1 TRNT1 GOLGA2P5 FABP7P2 ATP5F1AP10 RRP8 RP11-216N14.7 ZNF507 RP5-966M1.4 NSUN5P1 ZSCAN9 RPL7P14 RP11-667M19.9 RP11-619A10.1 SCO1 ASH1L ZNF248 NBPF19 RP11-322D14.1 APOL4 LA16C-431H6.6 PIK3C2A YTHDC2 ZC3HAV1L
RP11-553D4.2 OR7E59P POLH AP000866.1 CTD-2010I16.1 SPDYE16 MARS2 RNPC3 ZKSCAN8 AC026348.1 ZXDB MIX23P5 ZNF589 CEP95 ZNF300 RP13-1056D16.2 ARPC4-TTLL3 ZBTB44 TARBP1 ATP1B1P1 PMS2 RP13-225O21.5 ECHDC2 MED13 POTEC
QSER1 RAD18 HSPA8P14 RP11-546B8.3 RP11-162A12.3 BRWD1 TSHZ2 MTERF2 AC109486.1 CHML RCOR3 ZFP62 QRSL1P3 SRSF5 SEC31B ZBTB35 GCNT2 CH17-258A22.4 OR2W6P SPDYE3 LUC7L2 FAM186B PPP1R15B AGO1 REV1
ALG9 RPS12P27 SCUBE3 SRSF1 MTX3 RBM5 SLC60A2 OR7E162P ZNF594 PRR14L HNRNPH1P1 PDE8B HNRNPDL IGF2BP3 CLHC1 AC026248.1 RP11-797H7.1 WDR35 TTLL4 POTEF EPPIN TTF2 POGZ RP11-328C8.2 STK33

Transcription factor: ZNF852 (zinc finger protein 852)
